spectrin binding (GO:0030507)
Mus musculus, miEAA, GO Annotations indirect mature

microRNAs (75):
mmu-miR-297a-5p, mmu-miR-297c-3p, mmu-miR-186-5p, mmu-miR-223-3p, mmu-miR-466a-3p, mmu-miR-5123, mmu-miR-290a-5p, mmu-miR-466q, mmu-miR-466l-5p, mmu-miR-466e-3p, mmu-miR-466d-5p, mmu-miR-694, mmu-miR-466k, mmu-miR-34b-5p, mmu-miR-568, mmu-miR-7013-3p, mmu-miR-324-3p, mmu-miR-466f-3p, mmu-miR-124-3p, mmu-miR-362-3p, mmu-miR-7b-5p, mmu-miR-3572-3p, mmu-miR-335-3p, mmu-miR-1954, mmu-miR-3090-3p,
mmu-miR-466i-5p, mmu-miR-467d-3p, mmu-miR-466n-3p, mmu-miR-10b-5p, mmu-miR-1955-5p, mmu-miR-504-5p, mmu-miR-15a-5p, mmu-miR-3473c, mmu-miR-292a-5p, mmu-miR-149-5p, mmu-miR-30e-5p, mmu-miR-1929-5p, mmu-miR-362-5p, mmu-miR-669f-3p, mmu-miR-3113-5p, mmu-miR-24-3p, mmu-miR-10a-5p, mmu-miR-541-5p, mmu-miR-3470a, mmu-miR-31-5p, mmu-miR-3085-3p, mmu-miR-467f, mmu-miR-717, mmu-miR-467g, mmu-miR-340-5p,
mmu-miR-883a-3p, mmu-miR-467b-3p, mmu-miR-339-5p, mmu-miR-3087-3p, mmu-miR-7217-5p, mmu-miR-9-5p, mmu-miR-3097-3p, mmu-miR-1896, mmu-miR-669c-3p, mmu-miR-3064-5p, mmu-miR-139-5p, mmu-miR-17-5p, mmu-miR-425-5p, mmu-miR-329-3p, mmu-miR-26a-5p, mmu-miR-467e-3p, mmu-miR-758-3p, mmu-miR-136-5p, mmu-miR-145a-5p, mmu-miR-467c-3p, mmu-miR-741-3p, mmu-miR-181a-5p, mmu-miR-297b-3p, mmu-miR-883b-3p, mmu-miR-466d-3p
